Organism: Homo sapiens
Source: Harmonizome dataset DisGeNET Gene-Phenotype Associations
Set type: phenotype
Association: gene-phenotype associations curated from genetic association studies
Measurement: genetic association by data aggregation from genome-wide association and other genetic association studies

Genes (13):
- PTGS2 (prostaglandin-endoperoxide synthase 2)
- BDKRB2 (bradykinin receptor B2)
- AGT (angiotensinogen)
- NOS2 (nitric oxide synthase 2)
- KNG1 (kininogen 1)
- IL1B (interleukin 1 beta)
- ADIPOQ (adiponectin, C1Q and collagen domain containing)
- TAC1 (tachykinin precursor 1)
- ADCYAP1 (adenylate cyclase activating polypeptide 1)
- LIPC (lipase C, hepatic type)
- ADRB1 (adrenoceptor beta 1)
- CAT (catalase)
- ADA (adenosine deaminase)

Gene set: Reactive Hyperemia
Link: https://www.disgenet.org/browser/0/1/0/C0178824
